# achalasia

Organism: Homo sapiens
Source: GenCC gene-disease validity submissions

Genes (1):
- IRAG1 (inositol 1,4,5-triphosphate receptor associated 1): limited (autosomal recessive, LiferaOmics) PMID:20080989 PMID:32573102

Identifier: MONDO:0008698
